Organism: Rattus norvegicus
Source: miEAA, RNALocate precursor

microRNAs (1):
rno-mir-24-2

microRNA set: Cytoplasm
